# cellular response to hypoxia

Organism: Schizosaccharomyces pombe
Source: Gene Ontology annotations
Aspect: biological process
Evidence codes: IDA direct assay; IEP expression pattern; TAS traceable author statement

Any process that results in a change in state or activity of a cell (in terms of movement, secretion, enzyme production, gene expression, etc.) as a result of a stimulus indicating lowered oxygen tension. Hypoxia, defined as a decline in O2 levels below normoxic levels of 20.8 - 20.95%, results in metabolic adaptation at both the cellular and organismal level.

Genes annotated directly (4):
- nro1 (protein Nro1): involved in, IDA PMID:22017871
- ofd1 (2-oxoglutarate and Fe(2+) dioxygenase domain-containing protein 1): involved in, IEP PMID:18418381
- ofd2 (2-oxoglutarate-Fe(2+) oxygenase superfamily protein Ofd2): involved in, IEP PMID:18418381
- scp1 (Sre1 cleavage-activating protein Scap Scp1): involved in, TAS PMID:16537923

Identifier: GO:0071456
Synonyms: cellular response to hypoxic stress; cellular response to lowered oxygen tension
Parent terms: is a response to hypoxia; is a cellular response to stress; is a cellular response to decreased oxygen levels
